Relations of Homo sapiens PGPEP1 in MSigDB transcription factor motif sets, through Pathway Commons

PGPEP1 has its expression controlled by LEF1.